Disease: cone-rod dystrophy 22
Species: Mus musculus
Database: Rat Genome Database disease ontology annotations
Description: A cone-rod dystrophy that is characterized by loss of central vision due to cone photoreceptor degeneration, with onset of symptoms ranging from the first to fifth decades of life and that has material basis in homozygous mutation in the TLCD3B gene on chromosome 16p11.
Identifier: DOID:0081448
Synonyms: CORD22
Parent terms: is a cone-rod dystrophy; is a autosomal recessive disease
Evidence codes: IAGP association of genotype and phenotype; ISO sequence orthology

Genes annotated directly (1):
- Tlcd3b (TLC domain containing 3B): IAGP from MouseDO; ISO from ClinVar; ISO from OMIM
